Factor: RFA1 (replication factor A subunit protein RFA1)
Organism: Saccharomyces cerevisiae
Source: ChIP-Atlas target genes
Method: ChIP-seq peaks within 1 kb of the transcription start site, averaged over public experiments; at most 1,000 genes are listed

Genes ranked by mean peak score (726):
YLR161W, YLR159W, YLR156W, YLR162W, RRT15, PGM2, PGM1, YER138W-A, PMU1, YCL021W-A, YFL068W, YER190C-B, RHB1, CTR3, YNL042W-B, YKR041W, YOL103W-A, MOR1, KEI1, YGR038C-A, UIP3, YLR256W-A, LEU2, YPL257W, IMD2,
YOR192C-B, YDR034C-D, YDR034C-C, YOR192C-C, HRI1, GRX3, YPL257W-A, YLR157C-A, YER137C-A, YDR365W-A, YDR261C-C, MET17, YPR158W-A, YOR142W-A, YMR051C, YML045W-A, YGR161C-C, YER159C-A, YDR316W-A, YDR098C-A, YBR012W-A, YGR027W-A, YML040W, YLR227W-A, YJR026W,
YPR158C-C, YJR027W, MDV1, YPL257W-B, YLR157C-B, YER138C, ITR2, YPR137C-A, YAR010C, YJR028W, YML133C, YHL049C, YER189W, YBL111C, YOL103W-B, YML039W, YNR077C, YNL054W-A, YPR137C-B, YPR202W, YFL064C, YPR158W-B, YML045W, YDR316W-B, YDR261C-D,
YMR050C, YER160C, YRF1-8, YRF1-5, YRF1-1, TIM10, VPS71, SWM2, RPC34, SNU56, AMD2, HTB2, HTB1, MIC19, DCV1, SKO1, YRF1-7, YRF1-6, YRF1-3, YLR159C-A, YLR157C-C, YLR156C-A, YLR154C-H, VPS27, SPO1,
YHR218W, VMA8, YJR029W, YGR027W-B, YMR247W-A, RKR1, YOR316C-A, FAA1, COT1, YFR012W-A, NOC3, CMS1, URM1, ECM11, UBC12, UBC8, ECM15, PES4, ZDS1, YGR038C-B, RCE1, PAU7, CDC15, TPI1, MSP1,
ECM10, HOI1, BOI1, ADY2, HTA2, YGL006W-A, PMC1, UBC11, SEN34, MIP6, TFS1, KTA1, APA1, UBC4, YGR109W-B, YGR109W-A, CLB6, DUO1, HEM2, RVS161, YOL024W, YEA6, YDR210W-B, SLX4, STF2,
SGN1, HBN1, FRM2, PGS1, LDB16, YEA4, VAB2, YER010C, YPR158C-D, TSR3, HIT1, DNL4, IFM1, RFA1, SPO75, ORC3, TEC1, SRO7, JJJ3, YOL107W, YBP2, XKS1, SKI6, HXT2, SMC1,
HTA1, NCE103, YBR200W-A, DER1, YLR179C, WSC3, TRX1, CRM1, NGL3, DCG1, BNA1, YIL060W, YNL165W, BNI5, HHF1, FLR1, YIA6, NAS2, GAL3, ERB1, YDL007C-A, RML2, FRE3, NFG1, BEM1,
ECM22, ULA1, RRB1, JLP2, MRPL24, HHT1, SPO11, AIM17, TRP1, MET5, IML1, DAL2, MSH4, ECM9, GLC8, ELP6, YGL159W, YLR410W-B, YGR161W-B, YFL002W-A, YCL019W, CLB5, UBP9, YLL066W-B, SNF8,
HAT1, YML003W, GLO1, VRL1, YHR219W, PSH1, REC114, NPP1, ITT1, NTF2, PRP39, ATG34, ATG19, LOH1, HOG1, YOR142W-B, TIR1, MLH2, ASE1, IOC3, SPO13, ECM23, FOX2, CRF1, YGL007C-A,
CDC42, YLR177W, SOK1, TOA2, MPE1, UPA2, YLR410W-A, YGR161W-A, YFL002W-B, YCL020W, SPC97, SHC1, RPS25B, CDA1, POB3, PST2, YDL009C, APC11, KRE6, COQ8, YML119W, NDI1, HXT5, SEC3, THI20,
YJR098C, YJR096W, AFB1, PUS6, RTK1, THI22, BUR6, TFC1, EAP1, LSP1, YER134C, GDI1, VMA9, STP22, CUR1, YAR068W, VMS1, NUP192, YOR072W-B, YCL048W-A, SGO1, SPT2, ATG7, ICP55, YIP3,
DCD1, YRF1-2, YJR056C, DIA3, SEC9, ECT1, LSO2, CLC1, MLG1, KCS1, GCV1, PPH22, HXT3, PTC4, YIH1, UBP16, TAH1, GPA1, CCP1, RRP15, KAR3, TIR2, AUS1, TGL2, YKR005C,
MDM12, COQ10, YLR464W, YLL066C, YEL076C-A, IRC18, RPL15A, ADE16, TDA6, STT4, YAH1, BOP3, CRP1, YEL075C, SPE3, HOS1, YPR003C, AIM45, MKK2, UFD2, RBS1, STP2, YLR030W, RCL1, KSS1,
YDR210W-A, UME1, YOS9, YDR365W-B, EXG1, MED1, SEC28, YET3, BDF2, PWP2, SCM3, RGT2, YLR257W, GSY2, YMR175W-A, SIP18, PAI3, ECM5, RGI2, ZPS1, YDR098C-B, TOS3, VIK1, MTH1, YDR262W,
YLR462W, UTP20, YBR013C, YML054C-A, URB1, PRP40, ARC19, YDR170W-A, TPD3, SEC7, TCM62, YOR192C-A, YDR261W-A, SDH9, ESF1, AIM33, GLC7, ICL1, YNL054W-B, POR1, YOR289W, SNP1, PRM8, ERV14, LDH1,
KTR3, YLR227W-B, YLR035C-A, YOR394C-A, VPS21, YNL284C-B, YNL284C-A, YIL082W-A, CAB2, YER188C-A, YGR111W, CLD1, PAM16, PTR3, CDC14, ELF1, CAF40, REV1, YDC1, ELP3, ELO3, HSP42, RCN1, HIM1, SRP21,
DGR2, YCL001W-B, TCD1, TIM18, MUM3, CPP2, YGL204C, YFL067W, ELO1, CDC6, YBL008W-A, HIR1, SLN1, ATG32, SRL3, YCP4, YCS4, PEX39, CAL4, SPC1, GPI14, TRM13, TRM11, DAN4, GMC1,
YKE4, TIM44, YPR203W, YFL065C, CBC2, YPL060C-A, YJL114W, YHL009W-B, YHL009W-A, ISD11, MAL33, NDJ1, YIL089W, MPD1, GCN20, THI4, TDH2, MET3, YHR214C-C, YHR214C-B, RRS1, LEE1, KTR6, YGR161C-D, YBR012W-B,
TIF4631, ATP1, PRE8, PAB1, GCD6, MIM1, MDM38, LAG2, HED1, RMD1, NHP10, YLL067C, RSM26, AIM25, YNK1, GPN3, ARV1, YHR054C, CUP1-2, CUP1-1, SMB1, MIG3, CHZ1, RBP95, RPS17B,
YJL225C, YIL177C, YDR261W-B, ZEO1, INO4, ASI1, YPT1, TSR2, CNA1, ACT1, YMR046C, YMR045C, YBL005W-B, YBL005W-A, YJL113W, SHH3, YML053C, VHR1, YKL183C-A, LOT5, SES1, ATG31, YEL076C, YOR011W-A, TMA23,
PRP24, VMA3, YOL166W-A, ATO2, SPC25, ISC1, AFG3, GND2, COQ6, ATP5, SPT7, RGM1, MCD1, ATP16, SMX2, GNA1, YVC1, TCB1, NOP56, GPX1, HSP82, YKL096C-B, TCB3, MTC2, CWP2,
CIT1, TRM12, TIM13, RPT2, GIS4, ASF1, YMR317W, CPS1, YIL055C, YIL054W, YBL081W, MAM3, GPP1, GPD2, GPD1, FPR1, EAF7, YOL019W-A, TOS7, YNL018C, PUB1, NAB2, GPG1, YGL039W, UBC9,
UBC5, FBP1, BUD31, SAM3, SAM2, SAM1, MRX21, SVS1, MLH3, CYC3, CUZ1, CMR3, PEX27, RLF2, NAB3, COA2, YAT1, UTR5, NUP2, MTC7, MCM3, HYP2, YCR108C, RPL12B, RAD30,
YKT6, PEX1, ROT2, OM14, HOT13, CYC1, ANB1, SUR7, PDS5, YVH1, TOR2, YJL028W, VPS53, UME6, SNU66, SIS2, SED1, NPR3, NOP58, MSS4, FPR3, CRH1, AIM29, COS3, COS2,
PFY1, YPR108W-A, YKU70, YIL102C, VOA1, URA10, SPB1, RDT1, PTP3, MCD4, KEX1, DUR12, ARO8, APS3, IFH1, RPS17A, YMR206W, VPH2, TMA10, SBA1, REC8, PFK2, NMA1, HAA1, DBP3,
VHT1, NRT1, JJJ2, YKU80, YFR035C, TEN1, PPT1, PHO4, PAN1, NOT5, MFT1, COG8, CDC26, ASN2, IME1, FIP1, QNS1, YKL068W-A, MRX18, SEM1, RAD7, PRP6, PCL5, OST5, MTC3,
ERV15, CLU1, RPL9B, YBL113C, YHL048C-A, TEF2, TEF1, RPL43B, RPL37A, COS8, TSR4, SLU7, MRPS35, HYM1, CYR1, CTK2, YBL112C, RRP7, OSH6, MCP1, FCF1, EMP24, ERP2, COS5, CDC19,
YOP1, BCL1, YNL034W, YGR174W-A, SGT2, PHO23, PHM6, MSS1, MRPL3, CBP4, CGR1, PET494, YLL032C, UTP22, GAT3, YNL146W, AMK1, RSR1, PFS1, MFA2, ALG13, TDH3, YLR154C-G, STE2, GYP8,
PEX25
